Gene set: PMC4955732-NIHMS790110-supplement-2.pdf-18-BATF BATF
Species: Homo sapiens
Database: Enrichr library Rummagene transcription factors
Study: PMC4955732
Set type: gene sets mined from supplementary tables of open-access papers
Resource: https://rummagene.com/

Genes (36):
AKAP13, ARHGAP10, BUB1, CASP3, CDT1, CENPN, DLGAP5, DUSP6, FHIP2A, GAPDH, GFI1, H2BC5, HMMR, IL6R, KPNA2, LTA, MBOAT1, MELK, MNDA, NAP1L4, PCNA, PLCH2, POMT1, PPP1R16B, PPP2R5C,
PRKCZ, PYHIN1, RBBP8, RETREG1, RYR1, TIMP2, TMEM64, TNFRSF18, TP53INP1, TSHR, VWA5A
